Organism: Macaca mulatta
Source: Gene Ontology annotations
Aspect: biological process
Evidence codes: IEA electronic annotation

Genes annotated directly (3):
- IFNL1 (interferon lambda 1): involved in, IEA
- LEF1 (lymphoid enhancer binding factor 1): involved in, IEA
- TNFRSF21 (TNF receptor superfamily member 21): involved in, IEA

GO term: negative regulation of interleukin-5 production
Any process that stops, prevents, or reduces the frequency, rate, or extent of interleukin-5 production.
Identifier: GO:0032714
Synonyms: down regulation of interleukin-5 production; down-regulation of interleukin-5 production; downregulation of interleukin-5 production; negative regulation of IL-5 production
Parent terms: is a negative regulation of cytokine production; is a regulation of interleukin-5 production
Regulates: negatively regulates interleukin-5 production
